# sesquiterpene metabolic process

Organism: Arabidopsis thaliana
Source: Gene Ontology annotations
Aspect: biological process
Evidence codes: IMP mutant phenotype

The chemical reactions and pathways involving sesquiterpenes, any of a class of terpenes of the formula C15H24 or a derivative of such a terpene.

Genes annotated directly (1):
- CYP706A3 (cytochrome P450, family 706, subfamily A, polypeptide 3): acts upstream of or within, IMP PMID:31628167

Further genes annotated to more specific terms (23):
- AT1G31950 (Terpenoid cyclases/Protein prenyltransferases superfamily protein)
- AT1G33750 (Terpenoid cyclases/Protein prenyltransferases superfamily protein)
- AT1G48800 (Terpenoid cyclases/Protein prenyltransferases superfamily protein)
- AT1G48820 (Terpenoid cyclases/Protein prenyltransferases superfamily protein)
- AT1G66020 (Terpenoid cyclases/Protein prenyltransferases superfamily protein)
- AT1G70080 (Terpenoid cyclases/Protein prenyltransferases superfamily protein)
- AT2G23230 (Terpenoid cyclases/Protein prenyltransferases superfamily protein)
- AT3G14490 (Terpenoid cyclases/Protein prenyltransferases superfamily protein)
- AT3G14520 (Terpenoid cyclases/Protein prenyltransferases superfamily protein)
- AT3G14540 (Terpenoid cyclases/Protein prenyltransferases superfamily protein)
- AT3G29110 (Terpenoid cyclases/Protein prenyltransferases superfamily protein)
- AT3G29190 (Terpenoid cyclases/Protein prenyltransferases superfamily protein)
- AT3G29410 (Terpenoid cyclases/Protein prenyltransferases superfamily protein)
- AT3G32030 (Terpenoid cyclases/Protein prenyltransferases superfamily protein)
- AT4G20200 (Terpenoid cyclases/Protein prenyltransferases superfamily protein)
- AT4G20210 (Terpenoid cyclases/Protein prenyltransferases superfamily protein)
- AT4G20230 (terpenoid synthase superfamily protein)
- AT5G44630 (Terpenoid cyclases/Protein prenyltransferases superfamily protein)
- AT5G48110 (Terpenoid cyclases/Protein prenyltransferases superfamily protein)
- TPS12 (terpenoid synthase 12)
- TPS13 (terpenoid synthase 13)
- TPS21 (terpene synthase 21)
- TS1 (terpene synthase 1)

Identifier: GO:0051761
Synonyms: sesquiterpene metabolism
Parent terms: is a terpene metabolic process
Child terms with annotated genes: sesquiterpene biosynthetic process (23)
